Set: sst
Organism: Homo sapiens
Source: Harmonizome dataset GeneRIF Biological Term Annotations
Set type: biological term
Association: gene-biological term associations from literature-supported statements describing functions of genes
Measurement: association by literature curation
somatostatin. The hormone somatostatin has active 14 aa and 28 aa forms that are produced by alternate cleavage of the single preproprotein encoded by this gene. Somatostatin is expressed throughout the body and inhibits the release of numerous secondary hormones by binding to high-affinity G-protein-coupled somatostatin receptors. This hormone is an important regulator of the endocrine system through its interactions with pituitary growth hormone, thyroid stimulating hormone, and most hormones of the gastrointestinal tract. Somatostatin also affects rates of neurotransmission in the central nervous system and proliferation of both normal and tumorigenic cells. [provided by RefSeq, Jul 2008] (NCBI Entrez Gene Database, 6750)

Genes (20):
EPHB3, ERBB2, THY1, INHBA, APOC3, LIPF, GPX3, KLF4, SSTR4, SSTR3, SST, TAC1, SERPINH1, CHGA, SSTR1, SSTR5, EGFR, SLC16A1, SSTR2, MASP1
